Organism: Mus musculus
Source: MSigDB 2026.2.Mm, Mammalian Phenotype Ontology

Members (30):
Sox17, Smad2, Nodal, Otx2, Pgap1, Gli2, Smad5, Gata4, Tcf7l1, Hgs, Vcl, Twsg1, Pdx1, Ovol2, Slit2, Ptk2, Shh, Nckap1, Pxn, Foxa2, Bmp4, Nkx2-1, Pcsk6, Mixl1, Prkar1a,
Epb41l5, Ldb1, Nog, Apc, Crb2

Gene list: MP_ABNORMAL_FOREGUT_MORPHOLOGY
any structural anomaly of the anterior portion of the primitive digestive tube of the embryo that lies cephalic to the junction of the yolk stalk, consists of endodermal tissue, and gives rise to the pharynx, lower respiratory system, esophagus, stomach, duodenum proximal to the biliary tract, liver, pancreas, biliary tract, and gall bladder
Exact source: MP:0000474
